# Salbutamol sulfate

Organism: Homo sapiens
Source: DSigDB
Evidence: PubChem bioassay activity

Targets (1):
- PTGER2 (prostaglandin E receptor 2)
